Organism: Nakaseomyces glabratus CBS 138
Source: Gene Ontology annotations
Aspect: biological process
Evidence codes: IEA electronic annotation

Genes annotated directly (1):
- CAGL0D03168g: acts upstream of or within, IEA

GO term: cAMP biosynthetic process
The chemical reactions and pathways resulting in the formation of the nucleotide cAMP (cyclic AMP, adenosine 3',5'-cyclophosphate).
Identifier: GO:0006171
Synonyms: 3',5' cAMP biosynthesis; 3',5' cAMP biosynthetic process; 3',5'-cAMP biosynthesis; 3',5'-cAMP biosynthetic process; adenosine 3',5'-cyclophosphate biosynthesis; adenosine 3',5'-cyclophosphate biosynthetic process
Parent terms: is a purine ribonucleotide biosynthetic process; is a cyclic nucleotide biosynthetic process; is a cAMP metabolic process
